Organism: Homo sapiens
Source: Harmonizome
Significance values for all gene-SNP pairs testing likelihood that SNP affects gene expression

TMEM98 (chr17_32941360_C_T_b38; SNP on Chromosome 17 (Genotype Tissue Expression, rs9772))
TTLL12 (chr22_43181208_C_T_b38; SNP on Chromosome 22 (Genotype Tissue Expression, rs4822262))
MEI1 (chr22_41729143_C_T_b38; SNP on Chromosome 22 (Genotype Tissue Expression, rs5758437))
BCAR1 (chr16_75285148_T_TCTGA_b38; SNP on Chromosome 16 (Genotype Tissue Expression, rs35988887))
RETREG1 (chr5_16575581_C_G_b38; SNP on Chromosome 5 (Genotype Tissue Expression, rs448405))
CDRT15 (chr17_14020123_C_T_b38; SNP on Chromosome 17 (Genotype Tissue Expression, rs11078217))
IVD (chr15_40410095_C_T_b38; SNP on Chromosome 15 (Genotype Tissue Expression, rs4244579))
BIK (chr22_43108550_C_T_b38; SNP on Chromosome 22 (Genotype Tissue Expression, rs12168319))
FAHD1 (chr16_1830903_CCT_C_b38; SNP on Chromosome 16 (Genotype Tissue Expression))
PLXDC1 (chr17_39094055_T_C_b38; SNP on Chromosome 17 (Genotype Tissue Expression, rs12603914))
DSPP (chr6_7562999_T_G_b38; SNP on Chromosome 6 (Genotype Tissue Expression, rs2076295))
ZNF223 (chr19_44064702_T_C_b38; SNP on Chromosome 19 (Genotype Tissue Expression, rs6509137))
PKP4 (chr2_158114725_C_T_b38; SNP on Chromosome 2 (Genotype Tissue Expression, rs13418976))
BRF1 (chr14_105226360_G_C_b38; SNP on Chromosome 14 (Genotype Tissue Expression, rs12883636))
EAF1 (chr3_15530565_T_C_b38; SNP on Chromosome 3 (Genotype Tissue Expression, rs9876049))
STIM2 (chr4_26884674_C_T_b38; SNP on Chromosome 4 (Genotype Tissue Expression, rs58968032))
SLCO1B1 (chr12_21029261_A_C_b38; SNP on Chromosome 12 (Genotype Tissue Expression, rs11494713))
ZNF493 (chr19_21431912_T_C_b38; SNP on Chromosome 19 (Genotype Tissue Expression, rs11669043))
TYW1 (chr7_67053864_G_A_b38; SNP on Chromosome 7 (Genotype Tissue Expression, rs34208798))
GRAMD1A (chr19_34994733_C_G_b38; SNP on Chromosome 19 (Genotype Tissue Expression, rs8100658))
ABHD11, CLDN3 (chr7_73751424_A_C_b38; SNP on Chromosome 7 (Genotype Tissue Expression, rs10226706))
ZFYVE19 (chr15_40806965_T_C_b38; SNP on Chromosome 15 (Genotype Tissue Expression, rs11858010))
KIAA1143 (chr3_44776563_A_G_b38; SNP on Chromosome 3 (Genotype Tissue Expression, rs55814136))
CRYL1 (chr13_20527595_T_C_b38; SNP on Chromosome 13 (Genotype Tissue Expression, rs28827896))
SIRPB1 (chr20_1914975_C_A_b38; SNP on Chromosome 20 (Genotype Tissue Expression, rs112203261))
BEND6 (chr6_56994286_C_T_b38; SNP on Chromosome 6 (Genotype Tissue Expression, rs9382676))
SLC25A15 (chr13_40794066_C_T_b38; SNP on Chromosome 13 (Genotype Tissue Expression, rs9532590))
CHURC1 (chr14_64909368_C_T_b38; SNP on Chromosome 14 (Genotype Tissue Expression, rs4902333))
CTSB (chr8_11877366_G_A_b38; SNP on Chromosome 8 (Genotype Tissue Expression, rs1620833))
CRMP1, EVC (chr4_5748234_G_C_b38; SNP on Chromosome 4 (Genotype Tissue Expression, rs4688962))

Collection: GTEx eQTL 2025
